GO term: cholesterol transport involved in cholesterol storage
Species: Homo sapiens
Database: Gene Ontology annotations
Description: The directed movement of cholesterol into cells that is part of their accumulation and maintenance.
Identifier: GO:0010879
Parent terms: is a lipid transport involved in lipid storage; is a cholesterol transport; part of cholesterol storage
Aspect: biological process
Evidence codes: IBA biological aspect of ancestor; IDA direct assay

Genes annotated directly (1):
- STARD4 (StAR related lipid transfer domain containing 4): involved in, IDA PMID:18403318; IBA
